Set: adipocyte
Organism: Homo sapiens
Source: Harmonizome dataset TISSUES Curated Tissue Protein Expression Evidence Scores
Set type: tissue
Association: protein-tissue associations by integrating evidence from manual literature curation
Measurement: association by literature curation
One of the fat-laden cells making up adipose tissue. (BRENDA Tissue and Enzyme Source Ontology, BTO_0000443)

Genes (31):
- ACAA2 (acetyl-CoA acyltransferase 2)
- ACACA (acetyl-CoA carboxylase alpha)
- ACAT1 (acetyl-CoA acetyltransferase 1)
- ACP1 (acid phosphatase 1)
- ALDH2 (aldehyde dehydrogenase 2 family member)
- ANXA5 (annexin A5)
- ANXA6 (annexin A6)
- AOC3 (amine oxidase copper containing 3)
- ASB14 (ankyrin repeat and SOCS box containing 14)
- ATP5F1B (ATP synthase F1 subunit beta)
- C6orf89 (chromosome 6 open reading frame 89)
- CAV1 (caveolin 1)
- CD36 (CD36 molecule (CD36 blood group))
- CS (citrate synthase)
- DGAT2 (diacylglycerol O-acyltransferase 2)
- EHD2 (EH domain containing 2)
- GNAI1 (G protein subunit alpha i1)
- GNAS (GNAS complex locus)
- HADHB (hydroxyacyl-CoA dehydrogenase trifunctional multienzyme complex subunit beta)
- HSPD1 (heat shock protein family D (Hsp60) member 1)
- MRAP (melanocortin 2 receptor accessory protein)
- PARVA (parvin alpha)
- PLIN1 (perilipin 1)
- PNPLA8 (patatin like domain 8, phospholipase A2)
- RRAS (RAS related)
- RSU1 (Ras suppressor protein 1)
- SDHA (succinate dehydrogenase complex flavoprotein subunit A)
- SH3GLB2 (SH3 domain containing GRB2 like, endophilin B2)
- THAP1 (THAP domain containing 1)
- TPRA1 (transmembrane protein adipocyte associated 1)
- UQCRC1 (ubiquinol-cytochrome c reductase core protein 1)
